pore forming toxin hypersensitive WBPhenotype:0002059
Caenorhabditis elegans, WormEnrichr library Phenotypes WormBase 2018

Set type: genes associated with a phenotype

Genes (136):
- sec-8 (Exocyst complex component 4)
- lgc-54 (Ligand-Gated ion Channel)
- ger-1 (GDP-L-fucose synthase)
- alg-5 (Protein argonaute-2)
- cytb-5.1 (Cytochrome b5)
- pnk-1 (Pantothenate kinase;pantothenate kinase)
- gpaa-1 (Chitin synthase;GPI transamidase component GAA1;GlycosylPhosphatidylinositol Anchor Attachment 1 homolog)
- hpo-18 (ATP synthase subunit epsilon, mitochondrial)
- hpo-32 (Remorin_C domain-containing protein)
- phkg-1 (Protein kinase domain-containing protein;phosphorylase kinase)
- nhr-57 (Nuclear hormone receptor family member nhr-57)
- prx-2 (RING-type E3 ubiquitin transferase (cysteine targeting))
- vps-20 (Charged multivesicular body protein 6)
- hpo-40 (Hypersensitive to pore-forming toxin protein 40)
- hpo-31 (CCA tRNA nucleotidyltransferase 1, mitochondrial)
- cgt-3 (Ceramide glucosyltransferase 3)
- gck-3 (Germinal center kinase 3)
- cap-1 (F-actin-capping protein subunit alpha)
- hpo-6 (CUB_2 domain-containing protein)
- kin-18 (Serine/threonine-protein kinase SULU)
- tat-4 (Phospholipid-transporting ATPase)
- pigs-1 (GPI transamidase component PIG-S)
- hpo-12 (Mitochondrial thiamine pyrophosphate carrier)
- nhr-127 (Nuclear hormone receptor family member nhr-127)
- hpo-41 (pseudo)
- hpo-37 (pseudo)
- hpo-13 (Non-lysosomal glucosylceramidase)
- hpo-8 (Very-long-chain (3R)-3-hydroxyacyl-CoA dehydratase hpo-8)
- hif-1 (Hypoxia-inducible factor 1;PAS domain-containing protein)
- kqt-3 (Potassium voltage-gated channel subfamily KQT member 1)
- unc-43 (Calcium/calmodulin-dependent protein kinase II association-domain domain-containing protein;Calcium/calmodulin-dependent protein kinase type II)
- lap-1 (Leucine aminopeptidase 1)
- srw-43 (G-protein coupled receptors family 1 profile domain-containing protein)
- hpo-33 (uncharacterized protein)
- ZK809.8 (Cardiac phospholamban)
- ifo-1 (Intermediate Filament Organize)
- pmk-1 (Mitogen-activated protein kinase pmk-1)
- kgb-1 (GLH-binding kinase 1)
- acs-1 (Medium-chain acyl-CoA ligase ACSF2, mitochondrial)
- Y41D4B.15 (CUB_2 domain-containing protein)
- hpo-36 (Fibronectin type-III domain-containing protein)
- hpo-26 (CC domain-containing protein)
- unc-50 (Protein unc-50)
- ins-19 (INSulin related)
- hpo-35 (PB1 domain-containing protein)
- hpo-9 (BTB/POZ domain-containing protein 9)
- egl-8 (1-phosphatidylinositol 4,5-bisphosphate phosphodiesterase;1-phosphatidylinositol 4,5-bisphosphate phosphodiesterase beta egl-8;Phosphoinositide phospholipase C)
- rab-11.1 (Ras-related protein rab-11.1)
- hpo-27 (Maestro heat-like repeat-containing protein family member 1 homolog)
- ttm-2 (Protein ttm-2)
- obr-1 (Oxysterol-binding protein)
- hpo-11 (Protein kinase domain-containing protein)
- F54B11.11 (CUB-like domain-containing protein)
- col-150 (Nematode cuticle collagen N-terminal domain-containing protein)
- hpo-10 (SAC3/GANP/THP3 conserved domain-containing protein;SAC3_GANP domain-containing protein)
- T10C6.7 (F-box domain-containing protein)
- srg-45 (Serpentine receptor class gamma)
- cgp-1 (GTP-binding protein cgp-1;GTP_EFTU_D3 domain-containing protein)
- hpo-2 (PAN-3 domain-containing protein)
- cdk-8 (Cyclin-dependent kinase 8)
- ccr-4 (poly(A)-specific ribonuclease)
- spcs-2 (Signal peptidase complex subunit 2)
- hpo-25 (DUF281 domain-containing protein)
- hpo-38 (DUF19 domain-containing protein)
- C18D11.3 (Fcf2 domain-containing protein)
- syx-17 (t-SNARE coiled-coil homology domain-containing protein)
- npl-4.2 (Nuclear protein localization protein 4 homolog 2)
- fbxa-195 (pseudo)
- osr-1 (TPR_REGION domain-containing protein)
- cab-1 (Protein cab-1)
- fos-1 (Transcription factor fos-1)
- ins-31 (INSulin related)
- vps-32.2 (pseudo)
- ire-1 (Serine/threonine-protein kinase;non-specific serine/threonine protein kinase)
- algn-14 (UDP-N-acetylglucosamine transferase subunit ALG14)
- arx-5 (putative actin-related protein 2/3 complex subunit 3)
- epg-4 (Ectopic P granules protein 4)
- hpo-34 (Protein kinase domain-containing protein;ZM domain-containing protein)
- ttm-1 (Zinc transporter ttm-1)
- jun-1 (BZIP domain-containing protein;Transcription factor jun-1)
- F59B1.8 (CHK kinase-like domain-containing protein)
- glr-4 (GLutamate Receptor family (AMPA))
- algn-13 (UDP-N-acetylglucosamine transferase subunit ALG13)
- pigw-1 (Phosphatidylinositol-glycan biosynthesis class W protein)
- xbp-1 (X-box-binding protein 1)
- hpo-30 (Clc-like protein)
- shw-3 (BTB domain-containing protein)
- tir-1 (ADP-ribosyl cyclase/cyclic ADP-ribose hydrolase;NAD(+) hydrolase tir-1;Sterile alpha and TIR motif-containing protein 1)
- scav-4 (SCAVenger receptor (CD36 family) related)
- mdh-1 (Malate dehydrogenase, cytoplasmic)
- wip-1 (WH2 domain-containing protein)
- vps-45 (Vacuolar protein sorting-associated protein 45)
- pigk-1 (Putative GPI-anchor transamidase)
- nsy-1 (Mitogen-activated protein kinase kinase kinase nsy-1;mitogen-activated protein kinase kinase kinase)
- dve-1 (Homeobox protein dve-1)
- arx-3 (Actin-related protein 2/3 complex subunit)
- mys-1 (Histone acetyltransferase Tip60 homolog)
- sphk-1 (Sphingosine kinase 1)
- nck-1 (NCK (Non-Catalytic region of tyrosine Kinase) adaptor protein family)
- mek-1 (Dual specificity mitogen-activated protein kinase kinase mek-1)
- ttm-5 (Putative sphingolipid delta(4)-desaturase/C4-monooxygenase)
- srw-100 (G-protein coupled receptors family 1 profile domain-containing protein)
- hpo-42 (pseudo)
- hipr-1 (Huntington interacting protein related 1)
- Y61A9LA.5 (pseudo)
- dpm-3 (putative dolichol-phosphate mannosyltransferase subunit 3)
- bath-44 (BTB domain-containing protein)
- rab-5 (small monomeric GTPase)
- hpo-19 (NADH-cytochrome b5 reductase)
- figl-1 (AAA domain-containing protein;Fidgetin-like protein 1;Spastin/Vps4 C-terminal domain-containing protein)
- arx-7 (Actin-related protein 2/3 complex subunit 5)
- hpo-28 (Major sperm protein)
- sri-64 (pseudo)
- oac-29 (Acyl_transf_3 domain-containing protein)
- exoc-8 (Exocyst component Exo84 C-terminal domain-containing protein;PH domain-containing protein)
- mab-31 (Male abnormal protein mab-31)
- acs-20 (long-chain-fatty-acid--CoA ligase)
- hpo-7 (TYR_PHOSPHATASE_2 domain-containing protein)
- let-60 (Ras protein let-60)
- herc-1 (HECT domain-containing protein;HECT-type E3 ubiquitin transferase)
- npl-4.1 (Nuclear protein localization protein 4 homolog 1)
- cogc-1 (Conserved oligomeric Golgi complex subunit 1)
- mca-1 (Plasma membrane calcium-transporting ATPase mca-1)
- fbxa-121 (pseudo)
- wdr-20 (WD repeat-containing protein 20 homolog;WD_REPEATS_REGION domain-containing protein)
- C40H5.8 (pseudo)
- hpo-29 (N-alpha-acetyltransferase 16, NatA auxiliary subunit)
- prx-6 (Peroxisomal ATPase PEX1)
- hpo-15 (Amine oxidase domain-containing protein)
- sek-1 (Dual specificity mitogen-activated protein kinase kinase sek-1)
- srw-71 (G-protein coupled receptors family 1 profile domain-containing protein)
- prx-19 (Putative peroxisomal biogenesis factor 19)
- C16D2.1 (Skp1-related protein)
- srg-59 (Serpentine receptor class gamma)
- ntl-4 (CCR4-NOT transcription complex subunit 4)
- hpo-39 (uncharacterized protein)
